# ACUCAGG

Organism: Homo sapiens
Source: miEAA, miRBase Seed family mature

microRNAs (1):
- hsa-miR-510-5p
